Organism: Homo sapiens
Source: ChEA3, ENCODE ChIP-seq library
Content: genes bound by the factor in one ENCODE ChIP-seq experiment

Putative targets (2661):
AAGAB, AARS2, AARSD1, ABCB7, ABCB8, ABCC5, ABCD4, ABCF3, ABHD1, ABHD12, ABHD13, ABHD14A, ABHD14A-ACY1, ABHD5, ABL2, ABLIM3, ABRAXAS1, ABT1, ACAD9, ACAT1, ACBD3, ACO2, ACOX1, ACOX3, ACP2,
ACSF3, ACTL6B, ACTR1B, ACTR3, ACTR5, ACTR6, ACY1, ADAM19, ADAT1, ADAT2, ADCK1, ADCK5, ADGRA2, ADGRV1, ADH5, ADHFE1, ADO, ADPRS, ADSL, ADSS1, ADSS2, AEBP2, AFF4, AFG2B, AFMID,
AFTPH, AGBL3, AGFG1, AGGF1, AGPAT4, AGPS, AIP, AK2, AK7, AK9, AKAP10, AKAP17A, AKAP8L, AKIRIN1, ALDH1B1, ALDH5A1, ALG10B, ALG11, ALG12, ALG3, ALG5, ALG8, ALKBH1, ALKBH2, ALKBH4,
ALYREF, AMD1, AMDHD2, AMN1, ANAPC1, ANAPC2, ANAPC4, ANAPC7, ANGEL2, ANGPTL4, ANKFY1, ANKRD13C, ANKRD13C-DT, ANKRD26, ANKRD31, ANKRD44, ANO8, ANP32A, ANP32E, ANXA7, AP1B1, AP1M1, AP1S1, AP2M1, AP2S1,
AP3D1, AP4E1, AP4M1, AP5M1, APBA3, APBB1, APBB2, API5, APIP, APOOL, APRT, APTX, AQR, ARF1, ARF4, ARF6, ARFGAP1, ARFGAP3, ARFGEF1, ARFGEF2, ARFRP1, ARHGAP17, ARHGAP33, ARHGEF17, ARL10,
ARL16, ARL2BP, ARL6IP4, ARL8B, ARMC1, ARMC10, ARMC9, ARMCX4, ARPC3, ARPP19, ARV1, ASAH1, ASAH2B, ASH2L, ASL, ASNSD1, ASPM, ASPSCR1, ASTE1, ASXL2, ATE1, ATF6B, ATG14, ATG4A, ATG4D,
ATIC, ATL2, ATN1, ATP13A1, ATP1A1, ATP1B3, ATP23, ATP5F1D, ATP5IF1, ATP5MC3, ATP5ME, ATP5MF, ATP5MF-PTCD1, ATP5PD, ATP5PO, ATP6AP1, ATP6V0A1, ATP6V0A2, ATP6V0D1, ATP6V1F, ATP6V1G1, ATP9B, ATPAF2, ATR, ATRN,
ATRX, ATXN2, AURKAIP1, AXIN1, B3GALT4, B3GLCT, B4GALT7, B9D2, BABAM1, BACE1, BAG4, BAG5, BAK1, BAX, BBS1, BBS10, BBS5, BBX, BCAS2, BCAS4, BCAT2, BCCIP, BCKDHA, BCKDK, BCL11A,
BCL2L13, BCL7C, BCLAF1, BCS1L, BDH2, BDNF-AS, BECN1, BEND3, BET1L, BEX3, BFAR, BIRC5, BIVM, BLCAP, BLOC1S1, BLTP2, BLZF1, BMS1P4, BOD1, BOLA3, BOLA3-DT, BORCS5, BPNT1, BRAF, BRAP,
BRD3, BRD3OS, BRD8, BRF2, BRIX1, BRK1, BRMS1, BRWD1, BSDC1, BSN, BTBD10, BTBD2, BTBD3, BTBD7, BTF3, BTG1, BTG2, BTRC, BUB1B, BUB3, C1D, C1QBP, C1QL4, C1RL, C2CD5,
CAB39L, CACNA2D1, CACNB1, CALM1, CAMTA2, CAND2, CANT1, CAPZA1, CAPZA2, CARD8, CARS2, CASC2, CASC3, CBLL1, CBLN2, CBR4, CC2D1A, CC2D2A, CCAR1, CCDC117, CCDC12, CCDC13, CCDC136, CCDC150, CCDC152,
CCDC157, CCDC167, CCDC25, CCDC28B, CCDC34, CCDC40, CCDC43, CCDC57, CCDC6, CCDC69, CCDC7, CCDC71, CCDC71L, CCDC77, CCDC80, CCDC86, CCDC90B, CCNJ, CCNK, CCNL2, CCNT2, CCP110, CCT5, CCT6A, CCT6A3P,
CCT6B, CCZ1B, CD164, CDADC1, CDC123, CDC14A, CDC23, CDC34, CDC42EP3, CDC42SE1, CDC42SE2, CDC73, CDCA5, CDK10, CDK4, CDK5RAP1, CDK5RAP2, CDK9, CDKAL1, CDKN1B, CDKN2AIP, CDR2L, CEBPZ, CELF1, CENPK,
CENPL, CEP104, CEP120, CEP135, CEP152, CEP20, CEP295, CEP350, CEP72, CEP97, CERS5, CES2, CETN4P, CFAP36, CFAP43, CFAP53, CFAP65, CFAP97, CGGBP1, CHCHD1, CHCHD10, CHCHD2, CHCHD4, CHCHD6, CHCHD7,
CHD1L, CHD2, CHD4, CHD6, CHD8, CHGB, CHMP6, CHN1, CHST11, CHTF8, CHUK, CIAO1, CIAO2A, CIAO2B, CIAO3, CIBAR1-DT, CILK1, CINP, CIP2A, CITED2, CKAP2, CLASP2, CLCN6, CLEC16A, CLIP3,
CLN3, CLNS1A, CLPB, CLPP, CLTC, CMAS, CMC1, CNIH1, CNIH4, CNNM3, CNOT1, CNOT3, CNOT4, CNOT6, CNOT6L, CNPY4, CNRIP1, COA3, COA5, COA7, COA8, COASY, COBLL1, COG8, COIL,
COLGALT1, COMMD1, COMMD10, COMMD2, COMMD4, COMMD9, COMT, COMTD1, COPB1, COPE, COPS2, COPS4, COPS5, COPS7B, COPS9, COPZ1, COQ10A, COQ5, COX16, COX18, COX5A, COX5B, COX6A1, COX7B, COX7C,
COX8A, CPD, CPEB3, CPSF2, CPSF4, CPSF6, CPSF7, CPXM1, CRADD, CRAMP1, CRB1, CRBN, CREB1, CREBL2, CRK, CRKL, CRYZ, CSAG1, CSKMT, CSNK1G3, CSNK2A1, CSRNP2, CSRNP3, CSTF2, CSTF3,
CTDSPL2, CTNNB1, CTNS, CTSC, CUL3, CUL4A, CUL7, CWC15, CWC22, CWC27, CWF19L1, CWF19L2, CXXC4, CYB561, CYB561A3, CYBRD1, CYC1, CYLD, CYP4V2, CYP51A1, CYTH3, DAAM1, DAB1, DAGLB, DARS2,
DBF4B, DBT, DCAF10, DCAF15, DCAKD, DCDC1, DCLK2, DCP1A, DCP1B, DCTN2, DCTN3, DCTN6, DCUN1D1, DDAH2, DDB1, DDRGK1, DDX17, DDX20, DDX23, DDX24, DDX27, DDX39A, DDX46, DDX47, DDX5,
DDX51, DDX52, DDX54, DDX55, DDX6, DEDD, DEK, DENND10, DENND10P1, DENND1A, DENND4A, DENND6B, DEPDC1B, DEPDC4, DESI2, DET1, DFFA, DFFB, DGAT1, DGCR6L, DGKI, DHDDS, DHODH, DHX15, DHX35,
DHX38, DHX40, DHX57, DHX8, DIAPH1, DICER1, DICER1-AS1, DIDO1, DIP2B, DLG5, DLST, DMAC2, DMWD, DMXL2, DNAAF5, DNAJA1, DNAJA3, DNAJB1, DNAJB2, DNAJC12, DNAJC13, DNAJC14, DNAJC24, DNAJC27, DNAJC27-AS1,
DNAJC30, DNAJC6, DNAJC8, DNAL1, DNALI1, DNM1, DNTTIP1, DNTTIP2, DOCK1, DOCK5, DOLK, DOLPP1, DONSON, DPAGT1, DPCD, DPF3, DPH1, DPH6, DPH7, DPM3, DPP7, DPP8, DPY19L2, DRC2, DRC7,
DRG1, DRG2, DSTYK, DTD1, DTWD2, DTX3L, DUS1L, DUSP11, DUSP5, DXO, DYNC1H1, DYNC1LI1, DYNC1LI2, DYNC2I2, DYNLT2, E2F1, E2F3, E2F4, E2F6, E4F1, EARS2, EBPL, ECE2, ECH1, ECHS1,
ECI1, EDC3, EDF1, EEF1A1, EEF1AKMT2, EEF2KMT, EFCAB7, EFHD2, EHD1, EHD2, EHD3, EHHADH, EI24, EIF1AX, EIF2AK1, EIF2B1, EIF2B3, EIF2B4, EIF2D, EIF2S3, EIF3D, EIF3F, EIF3G, EIF3H, EIF3I,
EIF3K, EIF3L, EIF4A1, EIF4A2, EIF4A3, EIF4G3, EIF4H, EIF5, ELL, ELP2, ELP4, EMC1, EMC3, EMC6, EME2, EMG1, EMILIN1, EML1, EML6, ENDOD1, ENGASE, ENOX2, ENTPD3-AS1, ENTPD5, ENTREP3,
EP300, EP400, EPB41L5, EPC2, EPG5, EPM2AIP1, EPN1, EPRS1, EPS15, EPS15L1, ERAL1, ERBB2, ERCC3, ERCC4, ERCC5, ERCC8, ERGIC2, ERI2, ERLEC1, ERLIN2, ERMAP, ERMP1, ERO1B, ERP29, ERRFI1,
ESCO1, ESS2, ETF1, ETNK1, ETV5, EXD1, EXD2, EXD3, EXOC2, EXOC5, EXOC7, EXOSC1, EXOSC2, EXOSC3, EXOSC4, EXOSC6, EXTL3, FADS2, FAHD1, FAHD2A, FAM114A2, FAM120A, FAM120AOS, FAM151B, FAM161B,
FAM162A, FAM174A, FAM185A, FAM193B, FAM20B, FAM234B, FAM32A, FAM3A, FAM3C, FAM43A, FAM86C1P, FAM86C2P, FAM86DP, FAM86EP, FAM86FP, FAM86HP, FANCC, FANCD2, FANCG, FARSA, FASN, FASTKD1, FASTKD2, FASTKD3, FASTKD4,
FASTKD5, FAU, FBN1, FBXL2, FBXL3, FBXL5, FBXL6, FBXO21, FBXO22, FBXO24, FBXO28, FBXO31, FBXO36, FBXO4, FBXO42, FBXW5, FBXW8, FBXW9, FDPS, FDX2, FECH, FEM1A, FEM1B, FERMT2, FGD4,
FGF14-IT1, FHIT, FIG4, FIGN, FIP1L1, FKBP3, FKRP, FLRT3, FN3KRP, FNDC3A, FNDC3B, FNDC4, FNTA, FOS, FOXK1, FRAT1, FRS2, FSCN1, FSD1, FTL, FTO, FUNDC1, FYCO1, G2E3, GABARAPL2,
GABPB1, GALE, GALNT11, GAPDH, GARIN5A, GART, GATB, GATD1, GBA2, GCC2, GCH1, GCN1, GDAP1, GDAP1L1, GDI2, GDPD1, GEMIN2, GEMIN4, GEMIN7, GEN1, GET4, GFER, GFM1, GGA1, GGPS1,
GGT7, GIGYF2, GINS1, GIT2, GK5, GLB1L, GLE1, GLG1, GLI4, GLIDR, GLMN, GLO1, GLOD4, GLRX3, GLT8D1, GLTP, GLYCTK, GLYR1, GMDS, GNA13, GNAL, GNB1, GNL3, GNPTAB, GNPTG,
GOLGA5, GOLPH3, GOLT1B, GON4L, GORASP1, GOT2, GPATCH3, GPATCH4, GPC6, GPCPD1, GPKOW, GPS1, GPX8, GRAMD1C, GRB14, GRIK2, GRIPAP1, GRN, GRWD1, GSPT2, GSTK1, GTF2A1, GTF2E1, GTF2H1, GTF2H3,
GTF3C6, GTPBP10, GTPBP4, GTSE1, GULP1, GUSB, GUSBP1, GUSBP11, GUSBP4, GYG1, GYS1, H1-0, H1-10, H1-10-AS1, H1-4, H2AC15, H2AC16, H2AC20, H2AC6, H2AX, H2AZ1, H2BC10, H2BC4, H2BC9, H3C10,
H3C3, H4C2, H4C4, H6PD, HACL1, HAND2, HARS2, HASPIN, HAT1, HAUS1, HAUS5, HAX1, HBP1, HBS1L, HCFC1, HCFC2, HDAC1, HDAC2, HDAC5, HDAC7, HDDC3, HDLBP, HELB, HELQ, HELZ,
HEXB, HGS, HIC1, HIF1AN, HIGD2A, HINT2, HIPK1, HIVEP2, HM13, HMBOX1, HMG20A, HMGCL, HMGXB3, HMGXB4, HMOX2, HNRNPA1L2, HNRNPAB, HNRNPC, HNRNPD, HNRNPH1, HNRNPUL1, HOOK2, HOXC4, HOXC5, HOXC6,
HOXD8, HOXD9, HP1BP3, HPS4, HSD17B4, HSF1, HSF2BP, HSP90AA1, HSPA4, HSPA9, HTATSF1, HTT, IAH1, IARS1, IARS2, IBA57, IBTK, ICE2, IDH3B, IDH3G, IER3IP1, IER5L, IFFO1, IFI16, IFI44,
IFRD2, IFT27, IFT43, IFT46, IFT80, IGDCC4, IGHMBP2, IKZF5, IL13RA1, ILF2, ING3, ING4, ING5, INO80B, INO80B-WBP1, INO80C, INO80D, INPP5B, INSIG1, INTS1, INTS12, INTS4, INTS5, INTS8, INTS9,
INTU, INVS, IP6K1, IPO11, IPO4, IPO8, IPPK, IQCC, IRAK1, IRAK2, IRF7, IRS2, ISCA2, ITCH, ITFG1, ITGB1BP1, ITPR1, ITSN1, ITSN2, IWS1, JADE1, JMJD6, JMJD8, JPT2, JRK,
JTB, JUNB, JUND, KANSL3, KAT2A, KAT6A, KAT7, KAT8, KBTBD3, KBTBD4, KCTD13, KCTD18, KCTD5, KDELR1, KDELR2, KDM5B, KDM7A, KDM8, KIAA0319L, KIAA1586, KIAA2013, KIF11, KIF16B, KIF18A, KIF20A,
KIF20B, KIF22, KIF9, KLC1, KLC4, KLHL18, KLHL20, KLHL26, KLHL36, KLHL42, KLHL7, KMT2E, KMT2E-AS1, KMT5B, KNL1, KPNA3, KPNA5, KPNA6, KPTN, KRAS, KRCC1, KRR1, KRT8, KTI12, KXD1,
KY, KYAT1, L3MBTL2, LACTB, LAMP1, LAMTOR1, LARS2, LCOR, LCORL, LEMD3, LENG1, LEO1, LEPROTL1, LETMD1, LGALS1, LGALS3BP, LGALS8-AS1, LHFPL4, LHPP, LIG4, LIMK2, LIN28B, LIN37, LIN7B, LIN7C,
LINC00471, LINC00486, LINS1, LLPH, LMAN2, LMAN2L, LMNB2, LMTK2, LNPK, LOH12CR2, LONP2, LPGAT1, LPXN, LRBA, LRCH2, LRCH3, LRIG2, LRP5, LRPAP1, LRRC36, LRRC40, LRRC47, LRRC8A, LRRIQ1, LSG1,
LSM10, LSM11, LSM14A, LSM3, LSM4, LSM6, LSM7, LTO1, LUC7L3, LYPLA2, LYRM2, LYRM4, LYSMD1, MAB21L1, MAB21L2, MACF1, MACROD1, MAEA, MAGEA12, MAGEC1, MAGOH, MAGOHB, MAK16, MAML1, MAN1B1,
MAN2A1, MANBAL, MANEAL, MAP1B, MAP1LC3B, MAP1S, MAP2K4, MAP3K13, MAP3K20, MAP3K5, MAP3K7, MAP3K8, MAP4K3, MAPK1, MAPK14, MAPK6, MAPKAP1, MAPKBP1, MAPT, MARCHF8, MARCHF9, MARCKSL1, MARK3, MARS1, MAU2,
MAX, MBD2, MBD4, MBIP, MBNL1-AS1, MBNL2, MCCC1, MCEE, MCM2, MCPH1, MCU, MDM4, MEAF6, MECP2, MECR, MED1, MED10, MED12L, MED15, MED16, MED18, MED21, MED23, MED25, MED27,
MED28, MED4, MED6, MED8, MED9, MESD, METAP2, METTL1, METTL15, METTL16, METTL21A, METTL22, METTL23, METTL2A, METTL2B, METTL3, MFHAS1, MFN1, MFN2, MGAT4B, MIA3, MICAL3, MICOS10, MIEF1, MIEN1,
MIER2, MIER3, MIGA1, MIMS1, MIMS2, MINDY2, MINDY4, MIOS, MIPEP, MIR100HG, MIR1181, MIR1281, MIR1538, MIR2110, MIR3124, MIR320A, MIR3661, MIR3928, MIR423, MIR4470, MIR4707, MIR484, MIR564, MIR718, MIS18A,
MIX23, MKNK2, MLH1, MLLT11, MMAA, MMACHC, MMP11, MNAT1, MND1, MNT, MOCOS, MOCS3, MOGS, MOK, MON1B, MON2, MORC4, MORN1, MPHOSPH10, MPHOSPH6, MPI, MPND, MPV17L2, MPZL3, MRFAP1,
MRFAP1L1, MRM2, MRM3, MRPL1, MRPL11, MRPL15, MRPL2, MRPL20, MRPL21, MRPL22, MRPL27, MRPL32, MRPL36, MRPL37, MRPL39, MRPL40, MRPL41, MRPL42, MRPL44, MRPL46, MRPL47, MRPL49, MRPL51, MRPL52, MRPL54,
MRPL55, MRPL58, MRPS11, MRPS12, MRPS14, MRPS15, MRPS16, MRPS18C, MRPS2, MRPS23, MRPS24, MRPS26, MRPS27, MRPS28, MRPS30, MRPS34, MRPS7, MRTO4, MT1X, MT2A, MTERF4, MTF1, MTF2, MTG1, MTHFD2L,
MTHFR, MTIF2, MTMR1, MTMR6, MTMR8, MTRR, MVP, MXI1, MYBBP1A, MYH10, MYL12B, MYL6B, MYLK-AS1, MYO1B, MYO5C, MYO6, MYSM1, MYT1L, MZT2B, N4BP1, N4BP2, N4BP2L2, NAA16, NAA20, NAA30,
NAA35, NAE1, NAGPA, NAIF1, NAPB, NARS1, NAT9, NBAS, NBEA, NBR2, NCAM1, NCAPH2, NCBP2, NCOA2, NCOA3, NCOA5, NCSTN, NDOR1, NDUFA1, NDUFA10, NDUFA13, NDUFA3, NDUFA7, NDUFA9, NDUFAB1,
NDUFAF1, NDUFAF2, NDUFAF4, NDUFB10, NDUFB5, NDUFB6, NDUFB7, NDUFB9, NDUFS1, NDUFS3, NDUFS8, NDUFV3, NEAT1, NECAP1, NECAP2, NEFL, NEK11, NEK4, NEK7, NEK9, NELFA, NELFB, NELFCD, NEMF, NENF,
NET1, NEURL2, NFE2L1, NFKBIA, NFX1, NGLY1, NHLRC1, NICN1, NID1, NIP7, NIPBL, NISCH, NIT2, NKAP, NKAPP1, NKIRAS2, NLE1, NLRX1, NME1-NME2, NME4, NME7, NMT1, NOA1, NOB1, NOC3L,
NOL10, NOL11, NOL12, NOL9, NOLC1, NOP10, NOP14, NOP53, NOP56, NPLOC4, NPM3, NR2C1, NRARP, NRM, NRP2, NSL1, NSMCE1, NSMCE3, NSMCE4A, NSUN3, NSUN5, NSUN7, NT5C, NTHL1, NUBPL,
NUCLEOLIN, NUDCD2, NUDCD3, NUDT1, NUDT13, NUDT19, NUDT3, NUFIP1, NUFIP2, NUP188, NUP43, NUP50, NUP54, NUP85, NUP88, NUS1, NUSAP1, NXF1, OAZ1, OGFOD1, OGFRL1, OGT, OIP5, OIP5-AS1, OMA1,
ORC3, ORMDL3, OSBPL11, OSBPL5, OSBPL6, OSBPL8, OTUD3, OTUD7B, OXSM, PA2G4, PAAF1, PABPC1, PABPC4, PAK2, PAK4, PANK3, PAPOLA, PAQR3, PARL, PARP1, PARP4, PATZ1, PBK, PC, PCBD2,
PCCA, PCDHGA7, PCED1A, PCGF1, PCGF6, PCID2, PCIF1, PCM1, PCMT1, PCNA, PCNP, PCNX2, PCYOX1L, PDCD2L, PDCD6IP, PDCD7, PDE4A, PDF, PDIA5, PDS5A, PDS5B, PDSS2, PEDS1, PEDS1-UBE2V1, PELI1,
PEPD, PET117, PEX1, PEX11G, PEX12, PEX13, PEX16, PEX19, PEX26, PEX7, PFDN4, PFDN5, PFKL, PGAM5, PGAP1, PGAP3, PGAP6, PGBD1, PGGT1B, PGS1, PHB1, PHB2, PHF20L1, PHF21A, PHF23,
PHOX2A, PIAS1, PIAS3, PICK1, PIGA, PIGC, PIGF, PIGG, PIGL, PIGO, PIGT, PIGY, PIH1D2, PIK3C3, PIK3R4, PIN1, PINK1, PIP4K2B, PIP4K2C, PKD2L2, PKM, PLAAT3, PLAG1, PLAGL2, PLD3,
PLEKHA1, PLEKHA5, PLEKHJ1, PLEKHM2, PLEKHM3, PLIN2, PLOD3, PLPBP, PLPP6, PLPP7, PLRG1, PLXNB2, PMAIP1, PMF1, PMF1-BGLAP, PMPCA, PNKD, PNN, PNPT1, PNRC2, POFUT1, POFUT2, POFUT3, POFUT4, POGLUT1,
POGLUT2, POLD3, POLDIP2, POLDIP3, POLE4, POLG, POLG2, POLH, POLL, POLQ, POLR1A, POLR1C, POLR1F, POLR2A, POLR2C, POLR2D, POLR2E, POLR2H, POLR2J, POLR2J3, POLR2J4, POLR2K, POLR2L, POLR2M, POLR3C,
POLR3D, POLR3E, POLR3GL, POLRMT, POMT1, PON2, POP5, POU2F1, PPCDC, PPCS, PPIA, PPIB, PPID, PPIE, PPIL4, PPM1F, PPP1CC, PPP1R12B, PPP1R15A, PPP1R7, PPP2CB, PPP2R1A, PPP2R1B, PPP2R2A, PPP2R3C,
PPP2R5E, PPP3CC, PPP4R1L, PPP4R2, PPP6R2, PPWD1, PRAF2, PRAME, PRCC, PRDM10, PRDX2, PRDX3, PRDX4, PREB, PRELID1, PRIM1, PRKAA2, PRKAB2, PRKCSH, PRKCZ, PRKN, PRMT1, PRMT5, PRP4K, PRPF18,
PRPF19, PRPS1, PRR14, PRRC2C, PRRT3, PSD3, PSEN1, PSKH1, PSMA2, PSMA4, PSMB4, PSMB7, PSMC1, PSMC3, PSMC5, PSMC6, PSMD1, PSMD10, PSMD11, PSMD13, PSMD2, PSMD3, PSMD4, PSMD5, PSMD6,
PSMD8, PSME3IP1, PSPH, PTBP1, PTCD1, PTCD2, PTCD3, PTDSS1, PTK2B, PTPN11, PTPN14, PTPN18, PTPN9, PTPRE, PTPRG, PTPRK, PTRH1, PTRHD1, PUF60, PUM1, PURB, PUS3, PUS7L, PUSL1, PWWP2A,
PYCR2, PYGO2, QARS, QRICH1, QRSL1, QTGAL, QTRT1, QTRT2, R3HCC1, RAB13, RAB1A, RAB1B, RAB21, RAB23, RAB24, RAB28, RAB39B, RAB5B, RAB5C, RAB9A, RABAC1, RABGEF1, RABGGTB, RABL3, RAC1,
RACGAP1, RACK1, RAD1, RAD21-AS1, RAD23A, RAD23B, RAD51AP1, RAD51D, RAD54L, RAD9B, RADIL, RAN, RANBP10, RANBP2, RANBP9, RANGAP1, RARS1, RARS2, RASA2, RAVER2, RBAK, RBBP6, RBBP9, RBM12B, RBM15B,
RBM19, RBM23, RBM25, RBM26-AS1, RBM28, RBM39, RBM4, RBM45, RBM48, RBM4B, RBM8A, RBSN, RCBTB1, RCE1, RCHY1, RCN2, RCOR3, RECQL, REPS1, RETREG2, REXO1, RFC3, RFK, RFT1, RFX1,
RFXANK, RGP1, RGS5, RHOC, RIC3, RICTOR, RIIAD1, RING1, RIPK2, RIT1, RLIM, RMDN3, RMI2, RNASEH2A, RND3, RNF10, RNF11, RNF114, RNF115, RNF139, RNF144A, RNF150, RNF166, RNF169, RNF181,
RNF185, RNF20, RNF216P1, RNF26, RNF8, RNGTT, RNPEP, ROCK1, ROPN1L, RORA, RPA2, RPAIN, RPAP2, RPAP3, RPF2, RPL10A, RPL13, RPL14, RPL18A, RPL21, RPL21P28, RPL22, RPL23, RPL23A, RPL24,
RPL26, RPL3, RPL30, RPL32, RPL34, RPL35A, RPL36, RPL36AL, RPL37, RPL37A, RPL39, RPL4, RPL41, RPL7A, RPL7L1, RPL8, RPN1, RPPH1, RPRD1A, RPRD2, RPS10, RPS10-NUDT3, RPS11, RPS14, RPS15,
RPS15A, RPS16, RPS19, RPS2, RPS20, RPS21, RPS23, RPS26, RPS27, RPS3, RPS3A, RPS6KA4, RPS6KA5, RPS6KB1, RPS6KB2, RPS6KC1, RPS7, RPS9, RPSA, RPUSD3, RRAGA, RRBP1, RRM1, RRP15, RRP1B,
RRP36, RRP7A, RRP7BP, RRP8, RRS1, RSAD1, RSL1D1, RSRC2, RTL6, RTL8C, RTN4IP1, RUFY1, RUFY2, RUNDC1, RUVBL2, RWDD3, S100PBP, SACK1D, SACM1L, SACS, SAE1, SAFB, SAFB2, SAP18, SAP30BP,
SAR1B, SARNP, SART1, SASS6, SAXO6, SBDS, SBDSP1, SBF2, SBNO2, SC5D, SCAMP3, SCAP, SCFD1, SCMH1, SCML2, SCN2B, SCN8A, SCNM1, SCYL3, SDAD1, SDCCAG8, SDF2, SDHA, SDHAF1, SDHAF2,
SDHAP3, SEC13, SEC16A, SEC22B, SEC23A, SEC23B, SEC23IP, SEC24C, SEC31A, SEC62, SECISBP2L, SELENOK, SELENOO, SELENOT, SEMA4C, SEMA6A, SEPSECS, SEPTIN11, SEPTIN7, SEPTIN7P9, SEPTIN8, SERP1, SESN2, SEZ6, SF3A1,
SF3A3, SF3B2, SF3B3, SF3B5, SFPQ, SFSWAP, SGCB, SGMS1, SGPL1, SGSM2, SGTA, SH3BGRL2, SH3GLB1, SHKBP1, SHPK, SIAH1, SIK3, SIKE1, SIN3B, SIRT1, SIRT2, SIRT4, SIRT6, SIRT7, SIVA1,
SKIC8, SKP2, SLAIN1, SLC10A7, SLC12A6, SLC14A2, SLC22A17, SLC25A16, SLC25A32, SLC25A37, SLC25A44, SLC25A5, SLC25A51, SLC26A6, SLC2A1, SLC30A5, SLC30A9, SLC31A2, SLC35A1, SLC35A2, SLC35A3, SLC35A4, SLC35B2, SLC35B3, SLC35B4,
SLC35E3, SLC35G1, SLC35G2, SLC36A1, SLC37A3, SLC38A6, SLC38A7, SLC39A6, SLC39A9, SLC50A1, SLC5A6, SLC6A6, SLC71A1, SLC7A5P2, SLC8A3, SLIRP, SLTM, SLU7, SLX9, SMARCC2, SMARCD1, SMC3, SMC4, SMG5, SMG7-AS1,
SMG8, SMOC1, SMOX, SMU1, SMURF2, SMYD5, SNAPC2, SNAPC3, SNAPC5, SNAPIN, SNF8, SNHG11, SNHG12, SNHG15, SNHG5, SNHG6, SNHG9, SNIP1, SNORD55, SNRNP27, SNRNP35, SNRNP40, SNRNP48, SNRPA1, SNRPB2,
SNRPE, SNTB2, SNX13, SNX17, SNX19, SNX21, SNX27, SNX4, SNX6, SNX7, SNX9, SOCS2, SOCS3, SOS1, SOX4, SP140L, SP4, SPAG16, SPAG5, SPAG5-AS1, SPATA24, SPATA4, SPATA7, SPC25, SPEF1,
SPEF2, SPG7, SPHK2, SPIN2B, SPNS1, SPOCK1, SPPL2B, SPRED2, SPRY4, SPTLC1, SREBF2, SREK1IP1, SRP14, SRP68, SRP72, SRRD, SRRM1, SRRM2, SRRM3, SRSF10, SRSF11, SRXN1, SS18L1, SSB, SSBP1,
SSNA1, SSR1, SSR2, SSR3, ST3GAL3, ST6GALNAC6, ST7-AS1, ST7L, STAG1, STAG3L4, STAMBP, STARD3NL, STARD7, STAT1, STAU2, STEAP1, STK11, STK11IP, STK16, STK36, STK4, STMN1, STOML1, STRIP1, STRN3,
STX10, STX16, STX16-NPEPL1, STX18, SUCLG2, SUGT1P3, SUMO1, SUPT3H, SUPT5H, SUPT6H, SURF1, SURF2, SURF6, SUV39H2, SYAP1, SYF2, SYNPO2, SYNRG, SYP, TAB1, TAB3, TACO1, TADA1, TAF11, TAF13,
TAF15, TAF1B, TAF1C, TAF1D, TAF2, TAF3, TAF5L, TAF7, TAMM41, TANC1, TANGO6, TAOK2, TAPBPL, TAPT1, TAPT1-AS1, TARS2, TATDN1, TATDN3, TBC1D10B, TBC1D13, TBC1D14, TBC1D15, TBC1D22B, TBC1D31, TBC1D7,
TBCD, TBCE, TBCEL, TBK1, TBL3, TBP, TBX20, TCEA1, TCERG1, TCF12, TCN2, TCTN1, TCTN2, TDP2, TEFM, TEKT4P2, TERC, TERF1, TERF2, TES, TEX264, TEX9, TFAP4, TFIP11, TGS1,
THAP10, THAP11, THAP3, THAP4, THAP6, THOC1, THOC2, THOC5, THSD1P1, THUMPD1, TIA1, TIGD1, TIMM17A, TIMM22, TIMMDC1, TINF2, TIPIN, TJAP1, TKFC, TLN1, TLNRD1, TM2D3, TMA7, TMC7, TMCC2,
TMCO6, TMED10, TMED2, TMED9, TMEM126A, TMEM126B, TMEM128, TMEM129, TMEM132A, TMEM134, TMEM145, TMEM14A, TMEM167B, TMEM179B, TMEM18, TMEM185B, TMEM203, TMEM214, TMEM222, TMEM223, TMEM231, TMEM234, TMEM25, TMEM35B, TMEM39A,
TMEM39B, TMEM41A, TMEM41B, TMEM42, TMEM59, TMEM68, TMEM79, TMF1, TMPO, TMSB10, TMSB4X, TMX2, TMX2-CTNND1, TMX3, TNFAIP1, TNPO2, TNS2, TNS3, TOGARAM1, TOMM20, TOMM22, TOMM40L, TOMM5, TOMM7, TOP3A,
TOR1A, TOR1AIP2, TOR1B, TP53, TP53TG1, TPGS1, TPK1, TPR, TPRKB, TRAFD1, TRAPPC11, TRAPPC4, TRAPPC6A, TRIM14, TRIP4, TRIT1, TRMT1, TRMT10B, TRMT112, TRMT13, TRMT2A, TRMT44, TRMT61B, TRNT1, TROAP,
TRPC4AP, TRPM7, TSC1, TSC2, TSFM, TSG101, TSNARE1, TSPYL5, TSR2, TTC1, TTC21A, TTC21B, TTC27, TTC28, TTC31, TTC32, TTC38, TTC4, TTF1, TTK, TTPAL, TUBB2A, TUBB4B, TUBG2, TVP23B,
TWF1, TXNDC11, TXNDC9, TXNL4A, TYSND1, TYW1, TYW2, TYW5, U2AF1L4, U2SURP, UAP1, UBA2, UBA3, UBA52, UBA6, UBAC1, UBAC2-AS1, UBALD1, UBAP1, UBASH3B, UBB, UBE2D1, UBE2F, UBE2F-SCLY, UBE2H,
UBE2J2, UBE2L3, UBE2O, UBE2Q2P1, UBE2V1, UBE2V2, UBE2W, UBE2Z, UBE3B, UBE3C, UBE3D, UBE4A, UBE4B, UBFD1, UBL3, UBL4A, UBL7, UBOX5, UBR3, UBR4, UBR5, UBXN1, UBXN4, UBXN8, UCKL1,
UEVLD, UFL1, UGGT1, UHRF2, UNC13A, UNC50, UNC93B1, UPF1, UPF3B, UQCR10, UQCRC1, UQCRC2, UQCRFS1, URB2, URGCP-MRPS24, UROD, USE1, USP1, USP10, USP11, USP15, USP21, USP24, USP3, USP32,
USP33, USP4, USP46, USP51, USP6NL, USPL1, UTP14A, UTP20, VAC14, VAMP1, VAMP2, VAMP4, VAT1L, VAX2, VCPKMT, VDAC3, VIRMA, VMA12, VPS11, VPS13D, VPS16, VPS25, VPS29, VPS33A, VPS33B,
VPS36, VPS39, VPS41, VPS4A, VPS50, VPS53, VPS72, VPS8, VSTM2A, VTA1, VTI1B, VTRNA1-3, VWA5A, VWA8, WAPL, WASF1, WASHC2A, WASHC2C, WASHC4, WASHC5, WASL, WBP1, WBP11, WDFY1, WDR20,
WDR24, WDR31, WDR33, WDR37, WDR4, WDR43, WDR48, WDR53, WDR55, WDR75, WDR90, WFDC3, WRAP53, WRAP73, WWOX, XAB2, XBP1, XIST, XPC, XPNPEP1, XPO1, XPO7, XRCC2, XRN1, XTBD1,
XXYLT1, XYLB, YDJC, YIF1A, YIF1B, YIPF2, YIPF3, YIPF6, YKT6, YTHDC2, YTHDF3, YWHAG, YY1, ZBBX, ZBED5, ZBTB18, ZBTB4, ZC3H10, ZC3H12A, ZC3H13, ZC3H18, ZC3H6, ZC3H7B, ZC3HAV1L, ZC3HC1,
ZCCHC3, ZCCHC4, ZCCHC9, ZDHHC7, ZFAND1, ZFHX4, ZFP2, ZFP36L2, ZFP37, ZFP41, ZFP62, ZFR2, ZFYVE1, ZFYVE26, ZKSCAN4, ZKSCAN7, ZMAT2, ZMAT3, ZMPSTE24, ZMYM1, ZMYND8, ZNF101, ZNF112, ZNF121, ZNF132,
ZNF134, ZNF140, ZNF141, ZNF143, ZNF148, ZNF16, ZNF169, ZNF17, ZNF175, ZNF18, ZNF180, ZNF182, ZNF184, ZNF197, ZNF2, ZNF205, ZNF212, ZNF214, ZNF224, ZNF226, ZNF227, ZNF23, ZNF230, ZNF235, ZNF25,
ZNF252P, ZNF26, ZNF260, ZNF264, ZNF268, ZNF276, ZNF277, ZNF282, ZNF285, ZNF286A, ZNF292, ZNF3, ZNF300, ZNF317, ZNF32, ZNF324, ZNF326, ZNF329, ZNF331, ZNF335, ZNF341, ZNF350, ZNF354A, ZNF354B, ZNF37A,
ZNF397, ZNF408, ZNF41, ZNF410, ZNF414, ZNF415, ZNF419, ZNF45, ZNF451, ZNF473, ZNF501, ZNF507, ZNF511, ZNF513, ZNF525, ZNF548, ZNF551, ZNF552, ZNF559-ZNF177, ZNF562, ZNF565, ZNF568, ZNF573, ZNF575, ZNF577,
ZNF580, ZNF582, ZNF585A, ZNF585B, ZNF586, ZNF587, ZNF592, ZNF593, ZNF594, ZNF599, ZNF605, ZNF615, ZNF619, ZNF621, ZNF622, ZNF625, ZNF625-ZNF20, ZNF627, ZNF630, ZNF655, ZNF669, ZNF674, ZNF677, ZNF689, ZNF692,
ZNF700, ZNF707, ZNF747, ZNF749, ZNF76, ZNF764, ZNF772, ZNF775, ZNF776, ZNF783, ZNF784, ZNF785, ZNF786, ZNF79, ZNF8, ZNF814, ZNF815P, ZNF821, ZNF829, ZNF830, ZNF839, ZNF862, ZNF875, ZNF883, ZNHIT3,
ZPR1, ZRANB3, ZRSR2, ZSCAN16, ZSCAN26, ZSCAN9, ZSWIM3, ZUP1, ZWINT, ZXDC, ZZZ3

Experiment (factor, cell type, genome): YY1 SKNSH HG19
